regulation of Golgi organization
Xenopus laevis, Gene Ontology annotations

Any process that modulates the frequency, rate or extent of Golgi organization.

Identifier: GO:1903358
Synonyms: regulation of Golgi organisation
Parent terms: is a regulation of organelle organization
Regulates: regulates Golgi organization
Child terms with annotated genes: regulation of Golgi inheritance (2)
Aspect: biological process
Evidence codes: ISS sequence or structural similarity

Genes annotated directly (1):
- armh3.L (armadillo like helical domain containing 3 L homeolog): acts upstream of or within, ISS

Further genes annotated to more specific terms (2):
- map2k1.L (mitogen-activated protein kinase kinase 1 L homeolog)
- map2k1.S (mitogen-activated protein kinase kinase 1 S homeolog)
